Organism: Homo sapiens
Source: TFLink, small- and large-scale evidence

Targets (1):
CHRNA1

Transcription factor: AIRE (autoimmune regulator)
